Relations of Homo sapiens LRP10 in MSigDB transcription factor motif sets, through Pathway Commons

LRP10 has its expression controlled by EGR4; ELK1; LMO2; MYOG; SP1; TCF3; ZEB1.